microRNA set: negative regulation of adherens junction organization
Species: Homo sapiens
Database: miEAA, miRPathDB GO Biological process mature

microRNAs (11):
- hsa-miR-205-5p
- hsa-miR-29c-3p
- hsa-miR-152-3p
- hsa-miR-200a-3p
- hsa-miR-429
- hsa-miR-196b-5p
- hsa-miR-22-3p
- hsa-miR-200c-3p
- hsa-miR-1-3p
- hsa-miR-492
- hsa-miR-182-5p
